Organism: Drosophila melanogaster
Source: Alliance of Genome Resources curated wild-type expression

Genes expressed here (1):
- ppk28 (pickpocket 28): (adult stage, in situ reporter) PMID:33657409; (adult stage, in situ reporter) PMID:20364123; 1 more

Structure: water-sensing neuron of labellar taste bristle
A water-sensing neuron that innervates a sensillum of the labellum (Montell, 2009). One of these neurons is found innervating every L-type sensillum and some S-type sensilla, but they are absent from I-type sensilla (Jaeger et al., 2018). They express the osmosensitive ion channel ppk28 (Freeman and Dahanukar, 2015).
Identifier: FBbt:00100042
Synonyms: labellar taste bristle type C gustatory receptor neuron; type C GRN of labellum; water-sensing neuron of the labellum
Parent terms: is a labellar taste bristle chemosensory neuron; is a water-sensing neuron
